Organism: Mus musculus
Source: ChIP-Atlas target genes
Method: ChIP-seq peaks within 1 kb of the transcription start site, averaged over public experiments; at most 1,000 genes are listed

Genes ranked by mean peak score (1000):
Asmt Palb2 Dctn5 Vamp4 Rpl22 Exoc2 Snrpb2 Pomt1 Vps13d Tmbim4 Cox19 Psmd3 Mettl25 Ccdc59 Sugp2 Armc6 Gne Snx18 Ptcd1 Cpsf4 Psma1 Pdcd5 Txnl4a Naa12 Gins3
Ubr4 Rbm48 Pex1 Tex2 Ambra1 Tmem167b Snrpa1 Mlst8 Brd3os Taok3 Ercc2 Ino80 Taf3 Rbsn Dctn6 Rab35 Pet117 Kat14 Heatr5a Xpo5 Polh Kdm8 Sprtn Exoc8 Nup50
Cstf1 Aurka H2-T7 Hdgf Rab3gap2 Oasl1 Eif2b3 Vps28 Raf1 Smarca5 Lrp12 Upf1 Dph1 U2surp Tcea1 Mrps15 Ogfod3 Hexd Cct8 Crtc1 Mmadhc Kras Vps72 Hmgxb4 Dux
Znhit3 Sdf4 B3galt6 Rfx1 Hp1bp3 Psma2 Mrpl32 Rrs1 Fan1 Srrm1 Rev3l Zbtb41 Zc3h14 Rasal2 Get1 Rad54l Dcp1b Gm2237 Cog6 Gm10406 Alkbh5 Crebzf Cdc34 C2cd5 Ehmt1
Msh4 Rwdd1 Ints13 Fgfr1op2 Lsm5 Sdha Ccdc127 Herc4 Gm3739 Sumf2 Prkaca Dync1li1 Yeats4 Gmcl1 Mrps23 Spg7 Rock1 Pex14 Sppl2b Lsm7 Epop Sae1 Preb Gm51573 Wiz
Sfi1 Actn4 Nadk Mtrr Fastkd3 Denr Skic3 Arsk Rsrc1 Vmn2r4 Arrdc4 2610042L04Rik Ndufa5 Asb15 Tepsin Ndufaf8 Tmem116 Erp29 Ptger3 Urb2 Taf5l Mrs2 Ccser2 Pex16 Mettl22
Cnot1 Ap3m2 Sp2 Yars1 S100pbp Gm3667 Pus10 Smarca4 Ttbk2 Safb2 Safb Specc1l Tmed4 Erdr1x Snrnp70 Gm3752 Fyco1 Ptk2 Gm3500 Ndrg3 Ccdc171 Plxnd1 Nacc1 Mis12 Derl2
Tsga10 Stx12 Tbc1d14 2310061I04Rik Dolpp1 Npr1 Tmem134 Aip Efnb2 Tmem94 Hipk2 Bhlhe23 Bbs2 Cgas Disc1 Ube2c Morc2a Nkx2-4 Mmaa Mrpl45 Clcc1 Cherp B230219D22Rik Atp6v0d1 H2-Q9
H2-Q7 Mtch2 Mpp7 Hsp90aa1 Pds5b Hs3st3a1 Zfp638 Rpl9 Lias Hspa1b Kmt2a Mycbp Fam43b Tox2 Clcn4 Usp10 Tm9sf2 Sharpin Maf1 Rab33b Banp Adrb1 Ranbp3 Pgd Recql
Golt1b Zbtb21 Slc9d1 Dcun1d2 H60b Trank1 Anp32a Srsf1 Vdac3 Dlgap2 Gpr88 Fam222b Cltc Mbd3 Klhdc10 Slc7a2 Lamp1 Gm3264 Dpf2 Akap1 Park7 Kpna1 Cisd1 Ppp1r3d Fam217b
Rapgef6 Atp5f1b Phf12 Tubd1 Rps6kb1 Mboat2 Cpne7 Ca7 Tafa2 Snap23 Plxnc1 Btbd9 Oxtr Grm6 Cc2d1a Brme1 Hnrnpc Alas1 Kcnk13 Man1b1 Hs3st2 Tmem170b Golga1 Zar1 Tom1
Mcph1 Cep295 Mink1 Tram1l1 Spon1 Pgap1 Nog Gm13276 Cyp1b1 Ccdc93 Parp6 Rasef Map3k21 Ghsr Dchs2 Ung Tnrc6b Trp73 Kl Htr5b Tdrd6 Smim32 Selenot Dynlt2a2 Dynlt2a3
Get4 Bmal1 Adra1d Ermardl2 Nlk Thap12 Rad23b Chrm3 Qrich1 Foxe3 Bean1 Gpr176 Zfp12 Frzb Tmem106c Srm Nfat5 1110032F04Rik Fhdc1 Kctd8 Fkbp8 Bmp6 Nwd2 Caln1 Nr5a1
Brap Bcas2 Acad10 Sema5b Tmem163 Fstl4 Atxn7l3b Shisa3 Nptx1 Hoxd1 H2-T5 Ikzf3 Gfod2 Ube3c Sowaha Hspa2 2810459M11Rik Alx3 Ppp2r5a Prdm4 Gtf3a Crybg1 Crhr1 Pop7 Nell1
Tmem106b Avpr1a Acaa1a Tnxb Sdccag8 Gsg1l Cep170 Prss12 Htra1 Mypop Nefm Nefl Sox9 Obscn Meiosin Leng8 Bhlha9 Hsf1 Bop1 Cdk5r2 Sidt1 Abtb3 Rnf150 Nbl1 Gm10710
Fignl1 Ffar4 Coch Gcnt4 Puf60 Prok2 Odc1 Aldh1a2 Sgpp2 Wdr12 Trhde Sox18 Carf Nipsnap2 Hspa1a Kctd13 Gm266 Rassf10 Map2k7 Dazap1 Sap18b Sap18 Csnk1a1 3110040N11Rik Fgf8
Ptf1a Exd1 Chp1 Pfdn4 Gm13290 Gm13289 Gm13285 Cyp24a1 Cxcr4 Irf2 Znrf4 Slc39a10 Lss Gphn Zfp664 Ccdc92 Tbx21 Cdh8 Trim23 Trappc13 Shld3 Rrbp1 Foxl1 Sdk2 Rprml
Prelid3b Sgcz Tbc1d1 Cdc7 Gm13889 Emilin3 Pou4f3 Gnas Pitpnb Myrip Ipmk Stag3 Gpc2 Gtf3c1 Katnip Ptpru Gabbr2 Nucb2 Uso1 Mapt G3bp2 Psmb2 Polr2b Noa1 Grem1
Neurod2 Akap11 Ddhd2 Vapb Susd1 Kpnb1 Itpka Naa50 Mbd1 Atp6v1a Uqcrc1 Pcbp2 Kcnk9 G3bp1 Traf2 Lsm14a Fdft1 Exosc8 Alg5 Slc24a4 Rab20 Hemk2 Slc6a2 Ripk4 Kcnk12
Zfp978 Ska2 Prr11 Lrrc38 Smarcc1 Slc35f3 Osbp Tpk1 Sesn1 Cep57l1 Kbtbd11 Gata5 Rhbdl3 Alg8 Scamp5 Cacnb4 Hmgcs1 Arf3 Wnt7a Sorcs3 Dynll1 Fbxo42 Slc22a21 Rnf8 Slc6a20a
Ppp1cb Kifap3 Cop1 Kcnd3 Ca10 Camsap2 Tmco1 Tlk2 Tarbp1 Shprh Cfap97 Npr3 Tdrd5 Fbxo9 Cilk1 Oprd1 Egr4 Rtn3 Pkp1 Cyrib Mtmr7 Mfsd8 Ltbp2 Gpr25 Fkbp1a
Cnot8 AU041133 Zc3h18 Zc3h8 Ube3d Tmem170 Tcte3 Ermardl1 Dsp Zdhhc15 Pank2 Elavl1 Cnot3 Msra Tmpo Ibtk Zfp961 Rbfox3 Efcc1 Tmx3 Ctps1 Gbe1 Elfn2 Dtd2 Amer2
Ddx59 Clk4 BC049762 Actr3 Zdhhc16 Raet1e Raet1a Ltk Exosc1 Dpy30 Snx4 Efhd1 Hoxd13 Slc39a8 Fbxl3 Rpl5 Kif26b Prkce Tubg1 Retreg3 Pxdc1 Ovol2 Nrxn1 Ngef Heatr5b
Gpatch11 Gm2956 Cacna1g 4921524J17Rik Slc39a3 Prrx1 Fgf5 Otulin Grm7 Paqr9 Meioc Bnc1 Tomm20 Tll1 Snap91 Gm3411 Smyd3 Rbm20 Dyrk3 Cc2d1b D430041D05Rik Zfp385b Fibcd1 Styxl1 Mdh2
Pllp H2-Q8 H2-Q6 Dhrs13 Abtb2 Srp19 Wipi2 Tbc1d30 Npas2 Epha5 Gjb2 Sec14l1 Lrrfip1 Ascl2 Sez6l Rarres1 Nae1 Kdr Ccdc12 Ndufa8 Morn5 Hspa12a Eno4 Doc2b Ddah1
Kcng3 Clstn2 Cdkn2c Fem1al Eif4a3 Bag6 Pithd1 Adra2b Zkscan2 C1ql2 Ap1m1 Adamts18 Setd1a Lig4 H2ac19 H2ac18 Lingo1 Fam98a Pou3f1 Atp2a3 Paip2b Ocln Lmo2 Wwox Rbm46
Itpripl2 Twist2 H2-K1 Tgfbr3 Nt5c2 Rnf228 Dchs1 Cdk12 Smg9 Nol4 Crabp1 Ndufa6 Csgalnact1 Lrrc7 Mga Macrod2 Igfbp5 Cdc5l Sowahb Rbm39 Rassf5 Lactb Hs6st3 Ap1g1 Vps36
Marchf8 Kash5 Cep85 Uggt2 Rgs7bp Rasd2 Rad54b Ints3 Btbd10 Ankrd33b Sphk1 Shisa6 Sgf29 Nr2f1 Anapc10 Abce1 Dclre1b Ap4b1 Ccnj Ddx39a Zfp119b Erbb4 Tomm7 Hipk1 Fam227b
Dtwd1 Sgo1 Rpl26 Atp5f1e Onecut1 Nrg1 Itpkb Flt3 Fam174b Zfyve16 Rsrp1 Zfp866 Pla2g15 Cyth1 Atad3a Dgcr8 Zfp959 Tmem120b Tfg Ptprt Pgrmc2 Foxp1 Begain Smpd3 Rasgrf1
Fgf16 Gatad2a Foxc2 Arid4a Tent4a Plcb1 Nek4 Eif5 Tia1 Clic6 Ercc6l2 Gm3005 Ddx4 Pld5 Kbtbd13 Hdac2 Slc1a2 Flt1 Csnk1d Tcf25 Rabep1 Nhsl2 Clpx Rpl17 Lsm1
Bag4 Uhmk1 Fgf12 Ankrd63 Zbtb16 Nptx2 Nfix Lingo2 Igfbp4 Micu2 Cxcl12 Bcas3 Prkg2 Cntln Cdk2ap2 Nanp Grb10 Gm3173 Ddx55 E030030I06Rik Dhx37 Ak5 Sh3rf3 Hfm1 Gnal
Trim44 Galnt3 Sdcbp Sox30 Herc2 Gm3636 Zfp433 Tmem178 Ryr3 Pafah1b1 Mbtps1 Gm32687 Dach1 Srd5a2 Rab4a Grb2 Foxq1 Esrrb Adgrl3 2310033P09Rik Ttc14 Ripply2 Mfsd2a H3c15 H3c14
Adamts1 Fxr2 Zfp639 Rasgrf2 Pcif1 Dlgap1 Nup107 Mms22l St8sia6 Pls1 Pgk1 Bmp3 Tdrkh Shtn1 Sel1l3 Esco1 2510009E07Rik Zfp119a Ntng1 Negr1 Jarid2 Ankrd26 Ptdss1 Mterf3 Polr2j
Maml3 Khdrbs1 Klhl22 Kif1b Haspin Col12a1 Cldn23 Adra2a Psmd5 Poc1b Jph3 Galnt4 Cbfa2t3 Npnt Fut4 Atp5mc2 Ttc41 Synm Rab40c Ppp1r8 Hsp90b1 Gm13272 Pusl1 Eps15l1 Drg1
Acap3 Prmt2 Trim62 Surf6 Osbpl9 Zfp268 Dbndd2 Trappc2b Otop1 U2af1 Rpusd4 Psmg4 Nkx2-9 Slc60a1 Sir2l1 Camk2d Tpbgl Ilf2 Fgf3 Cox6a1 Pou4f2 Ntrk2 Ncdn Maf Gbx1
Dok6 Atp8b1 AU040320 6430571L13Rik Vash2 Tsnax Peli2 P4ha1 Kcnk2 Fgfr3 Cacybp Zcwpw1 Mepce Heatr3 C1ql1 Syt2 Smap2 Nomo1 Mak16 Ankrd54 Yipf6 Sf3a2 Plekhj1 Foxd1 Selenoi
Rps6 Hoxc13 Nlgn1 Grin2b Serf1 Ihh Grin3a Ubxn7 Slc6a17 Nup62 Kcnk6 Il4i1b Atf5 St8sia2 Rfesd Pde3b Dpf3 Bpnt1 Acot6 Ly6h Fam151b Rbm27 Kat6a Zzz3 Gpr19
Top6bl Slc46a3 Slc18a3 Foxd2 Ube2ql1 Ska3 Mrpl57 Ccnl2 Ube2d3 Tbc1d4 Ier5 Dzip3 Dnajb3 Cip2a Man1c1 Ankrd34b Wnt4 Trim2 Dock3 Cyp2u1 Cdh22 Adam12 Saysd1 Pdzrn4 Gas6
Fbn1 Cnih3 Atp13a1 Tasor2 Rad21 Mysm1 Kin Jpt2 Atp5f1c Gpbp1l1 Glrx3 B3galnt2 Adamts2 Vsx1 Sec62 Pde3a Olig1 Snx5 Smad6 Runx3 Mgme1 Gltp Tmem132e Tdp2 Slc18a1
Neurog2 Jtb Fst Atp6v1b2 Adgra2 Acot13 Xrcc2 Tlcd4 Pskh1 Ddx43 Col4a2 Col4a1 Zfp868 Stk38 Rraga Galnt17 Fam181b Arg2 Ift54 Pcdh8 Parp1 Nes Btf3 Slc35d3 Pgcka1

Factor: Aebp2 (AE binding protein 2)
